# immune response-activating cell surface receptor signaling pathway

Organism: Mus musculus
Source: Gene Ontology annotations
Aspect: biological process
Evidence codes: IEA electronic annotation; ISO sequence orthology

The series of molecular signals initiated by an extracellular ligand binding to a receptor on the surface of a cell, leading to the activation or perpetuation of an immune response.

Genes annotated directly (1):
- Bag6 (BCL2-associated athanogene 6): involved in, IEA; ISO

Further genes annotated to more specific terms (242):
Nras, C3ar1, Irak4, Naglu, Ctla4, Clec2e, Skint11, Tnfrsf21, Shc1, Btnl4, Pik3ap1, Abl1, Plcg2, Map3k7, Cd19, Themis, Fpr2, Syk, Tax1bp1, Slc39a6, Ecsit, Pram1, Gusb, Sppl3, Eif2b1,
Fcnb, Tlr2, Fcna, Lat2, Ifng, Zap70, Vtcn1, C5ar1, Cr1l, Gdi1, Eif2b5, Blnk, Cd14, Blvra, Nfkbiz, Prkcb, Ywhae, Nck1, Bcl2a1d, Bcl10, Rc3h2, Fpr1, Letmd1, Skint10, Cd38,
Ube2n, Znrf1, Txk, Oas1c, Bcl2, Ermap, Fpr-rs7, Ubr2, Skint6, Nr4a3, Itgam, Lat, Ms4a1, Foxp3, Lyn, Myo1g, Skint1, Plekha1, Klri2, Lrrfip2, Prkd2, Zfp683, Rab11fip2, Sqstm1, Rbck1,
Cd28, Cblb, Myd88, Fcer1g, Chuk, Oas1d, Sh2b2, Tnip3, Btn2a2, Nfkbia, Fcer2a, Skint3, Mef2c, Vav3, Clec7a, Traf3, Traf6, Stoml2, Klre1, Bcar1, C1qtnf4, Pde4d, Ighm, Oas1h, Ap3b1,
Skint7, Btnl12, Cyrib, Cd4, Tlr4, Rftn1, Scimp, Ffar2, Tril, Ptpn6, Carmil2, Wnk1, Icosl, Themis2, Malt1, Zc3h12a, Cd53, Rnf31, Fcho1, Skap1, Arpp21, Clec2d, Trim32, Masp1, Tmem126a,
Stk11, Fyn, Cd3d, Itpripl1, Cav1, Rc3h1, Btn1a1, Blk, Fpr-rs3, Nfatc2, Ripk2, Lcp2, Oas1f, Ly96, Btnl10, Khdrbs1, Nos2, Btnl1, Skint5, Mapk1, C3, Tyrobp, Oas1a, Clec4n, Gpld1,
Masp2, Eif2b3, Gpr33, Mog, Ticam1, Skint8, Btrc, Nckap1l, Lax1, Pde4b, Cacnb4, Cd276, Crkl, Rab13, Lbp, Irf3, Lime1, Tnip2, Grb2, Ticam2, Irak2, Tbk1, C5ar2, Eif2b4, Dusp22,
Clec2i, Akt1, Gata3, Rnf115, Oas1e, Fpr-rs6, Klri1, Cacnb3, Shb, Skint9, Cd8a, Clec2g, Braf, Klhl6, Cd2ap, Clec2h, Klrd1, Cd3g, Bmx, Eif2b2, Thy1, Ighe, Hras, Rgcc, Psen2,
Tec, Ptprc, Irak1, Dennd1b, Cmklr1, Skint4, Cr2, Cd3e, Lck, Btnl6, Fpr-rs4, Btnl2, Cd247, Fyb1, Rela, Btk, Bax, Sos1, Cd79b, Prkce, Nfkbid, Themis3, S100a14, Psen1, Clec2f,
Ptpn22, Cd79a, Tlr5, Fyb2, Tirap, Klrk1, Fosl2, Fpr3, Plcg1, Nfam1, Btnl9, Mbl2, Nfkb1, Siva1, Itk, Skint2, Nmi

Identifier: GO:0002429
Synonyms: activation of immune response by cell surface receptor signaling pathway; immune response-activating cell surface receptor signalling pathway
Parent terms: is a immune response-activating signaling pathway; is a immune response-regulating cell surface receptor signaling pathway
Child terms with annotated genes: innate immune response activating cell surface receptor signaling pathway (72); complement receptor mediated signaling pathway (20); Fc receptor mediated stimulatory signaling pathway (7); antigen receptor-mediated signaling pathway (152)
